Regulator (lncRNA or gene): WDR7-7
Species: Homo sapiens
Database: LncTarD

Negatively regulated targets (1):
- GPER1 (G protein-coupled estrogen receptor 1): Estrogen-receptor negative breast cancer, chemosensitivity(-);cell growth(-); PMID 29096683
